PFOCR Pathway Figure Associations 2024
Organism: Homo sapiens
Source: Harmonizome
Sets of genes/proteins extracted from pathway figures in research publications using optical character recognition, updated for 2024

BMP2, CTNNB1, DKK1, WNT3A (PMC2173906__F7; Hypothetical scheme of the mechanism by which Dkk1 promotes osteolytic lesions in vivo (Pathway Figure Optical Character Recognition, ))
GAB2, MTOR, SRC (PMC2921023__F7; Effective targeting of STAT5-mediated survival in myeloproliferative neoplasms using ABT-737 combined with rapamycin (Pathway Figure Optical Character Recognition, ))
CYP2B6, CYP2C19, CYP2C9, CYP3A4 (PMC11120609__F1; Metabolic pathway of cyclophosphamide (Pathway Figure Optical Character Recognition, ))
GOT1, GOT2, HK2, LAT2, PFKP, SLC7A8 (PMC10492287__F9; The metabolic pathway in placental cells (Pathway Figure Optical Character Recognition, ))
COPA, GAL, PTS, TBP (PMC3198803__F7; CcpA Ensures Optimal Metabolic Fitness of Streptococcus pneumoniae (Pathway Figure Optical Character Recognition, ))
APC, GSK3B, MTOR, SMO (PMC11240630__F1; Pathways associated with the signaling of BCSCs (Pathway Figure Optical Character Recognition, ))
MYD88, NLRP3, TLR4 (PMC10920255__F2; Gut bacteria and their metabolites can reach blood vessels, exert local effects in joints, modify macrophage-mediated inflammation and influence GA pain through breaches in the intestinal barrier (Pathway Figure Optical Character Recognition, ))
BRCA1, CDK12, CDK13, PAK2 (PMC10453554__F1; Cyclin K-CDK12/13 complexes affect important biological processes and contribute to cancer development by phosphorylating different targets (Pathway Figure Optical Character Recognition, ))
BRAF, EGFR, PTEN, SHE (PMC10551897__F12; KEGG pathway diagram for EGFR tyrosine kinase inhibitor resistance pathway (Pathway Figure Optical Character Recognition, ))
APC, CTNNB1, LGR5, LRP5, LRP6 (PMC11192909__F0; Mechanism of NGR1 in alleviating colitis (Pathway Figure Optical Character Recognition, ))
CDC42, EGF, NCK1 (PMC2171731__F9; Invadopodium formation (Pathway Figure Optical Character Recognition, ))
CAND1, CUL1, RBX1 (PMC2424235__F1; Auxin signaling (Pathway Figure Optical Character Recognition, ))
CDK2, CDK7, MAL2, PCNA (PMC3068086__F5; Coordinately up-regulated cell cycle genes in CD8+ T cells from the VIR group (VIR versus BDL) illustrated in cell cycle pathway from Kyoto Encyclopedia of Genes and Genomes (KEGG; http://www.genome.jp/kegg/) (Pathway Figure Optical Character Recognition, ))
ADAM17, EGF, EGFR, HBEGF, SRC (PMC3074487__F8; Migration of FGF7-stimulated epithelial cells and VEGF-A-stimulated HUVECs depends on EGFR transactivation by ADAM17 (Pathway Figure Optical Character Recognition, ))
JAK1, MTOR, PTEN, STAT3, YY1 (PMC10968822__F3; Upregulation and downregulation of PD-L1 by YY1 through various factors (Pathway Figure Optical Character Recognition, ))
DIO1, PGD, PGF (PMC2676730__F5; The Pathway Less Traveled: Moving from Candidate Genes to Candidate Pathways in the Analysis of Genome-Wide Data from Large Scale Pharmacogenetic Association Studies (Pathway Figure Optical Character Recognition, ))
GSK3B, MAX, MYC (PMC2039930__F7; Signal transduction pathways involved in Ha-ras-mediated AEG-1 induction (Pathway Figure Optical Character Recognition, ))
CD28, CD4, CD80, CTLA4 (PMC1860592__F2; Biologic therapies: what and when? (Pathway Figure Optical Character Recognition, ))
ARSA, FA2H, GALC, SMPD1, UGCG (PMC3035679__F4; Human inherited and mouse experimental defects in the glycosphingolipids synthesis pathway that cause myelin disorders (Pathway Figure Optical Character Recognition, ))
C5, KLHL27, MVK, PMVK (PMC10804064__F2; Comprehensive Review of the Key Characteristics of the Genus Mentha, Natural Compounds and Biotechnological Approaches for the Production of Secondary Metabolites (Pathway Figure Optical Character Recognition, ))
DNA2, FEN1, PIF1 (PMC2590699__F1; Current model for Okazaki fragment maturation (Pathway Figure Optical Character Recognition, ))
EGFR, MAPK3, MMP9 (PMC2274947__F6; Acrolein-Activated Matrix Metalloproteinase 9 Contributes to Persistent Mucin Production (Pathway Figure Optical Character Recognition, ))
BAK1, EBF2, NPR1 (PMC10892304__F6; Protein–protein interaction (PPI) network in biosynthesis of plant hormones and signal transduction pathways (Pathway Figure Optical Character Recognition, ))
CDC42, FAR1, FUS, OPA1, SELL (PMC1386711__F4; MAPK signaling pathway mapping (Pathway Figure Optical Character Recognition, ))
ELOVL6, FAS, PNPLA3, SCD (PMC2867902__F6; A feed forward loop for nutritional regulation of PNPLA3 (Pathway Figure Optical Character Recognition, ))
APC, CTNNB1, GSK3B (PMC10181252__F1; Wnt/Beta-catenin signaling pathway in tumor progression (Pathway Figure Optical Character Recognition, ))
CBS, DHFR, MTHFR (PMC2937585__F1; Folate metabolic pathway (Pathway Figure Optical Character Recognition, ))
APC, GSK3B, LRP5, LRP6, TEF (PMC2515306__F1; Wnt signaling pathway and its inhibition by AB aggregates (Pathway Figure Optical Character Recognition, ))
ATF1, ATF2, ELK1, JUN, JUNB, TF (PMC1479092__F1; The mitochondrial generated ROS-mediated activation of the p38 MAPK stress response pathway (Pathway Figure Optical Character Recognition, ))
ELK1, RTEL1, TERT (PMC10967111__F8; RTEL1/JNK/ELK-1 signaling-induced tumorigenesis of glioma (Pathway Figure Optical Character Recognition, ))
